GO term: thiosulfate-thioredoxin sulfurtransferase activity
Species: Escherichia coli K-12
Database: Gene Ontology annotations
Description: Catalysis of the reaction: thiosulfate + [thioredoxin]-dithiol = sulfite + 2 H+ + [thioredoxin]-disulfide + hydrogen sulfide.
Identifier: GO:0103041
Parent terms: is a sulfurtransferase activity
Aspect: molecular function
Evidence codes: EXP inferred from experiment; IEA electronic annotation

Genes annotated directly (1):
- glpE (thiosulfate sulfurtransferase GlpE): enables, EXP PMID:10735872; IEA
